GO term: cellular response to redox state
Species: Mus musculus
Database: Gene Ontology annotations
Description: Any process that results in a change in state or activity of a cell (in terms of movement, secretion, enzyme production, gene expression, etc.) as a result of a stimulus indicating redox state. Redox state refers to the balance of oxidized versus reduced forms of electron donors and acceptors in an organelle, cell or organ; plastoquinone, glutathione (GSH/GSSG), and nicotinamide nucleotides (NAD+/NADH and NADP+/NADPH) are among the most important.
Identifier: GO:0071461
Synonyms: cellular redox signal response
Parent terms: is a response to redox state
Aspect: biological process
Evidence codes: IMP mutant phenotype

Genes annotated directly (2):
- Smpd3 (sphingomyelin phosphodiesterase 3, neutral): acts upstream of or within, IMP PMID:25287744
- Vasn (vasorin): acts upstream of or within, IMP (occurs in fibroblast) PMID:21658601
